# Horsepox virus HSPV096 (poly(A) polymerase small subunit; Provisional)

Organism: Homo sapiens
Source: Enrichr library Virus-Host PPI P-HIPSTer 2020
Set type: human proteins that interact, or are predicted to interact, with a virus or viral protein
Resource: http://phipster.org/

Genes (10):
- BRCA1 (BRCA1 DNA repair associated)
- ESR1 (estrogen receptor 1)
- SFN (stratifin)
- STAT1 (signal transducer and activator of transcription 1)
- YWHAB (tyrosine 3-monooxygenase/tryptophan 5-monooxygenase activation protein beta)
- YWHAE (tyrosine 3-monooxygenase/tryptophan 5-monooxygenase activation protein epsilon)
- YWHAG (tyrosine 3-monooxygenase/tryptophan 5-monooxygenase activation protein gamma)
- YWHAH (tyrosine 3-monooxygenase/tryptophan 5-monooxygenase activation protein eta)
- YWHAQ (tyrosine 3-monooxygenase/tryptophan 5-monooxygenase activation protein theta)
- YWHAZ (tyrosine 3-monooxygenase/tryptophan 5-monooxygenase activation protein zeta)
